Organism: Rattus norvegicus
Source: Gene Ontology annotations
Aspect: molecular function
Evidence codes: IBA biological aspect of ancestor; IDA direct assay; IEA electronic annotation; ISO sequence orthology; NAS non-traceable author statement

Genes annotated directly (5):
- Pik3r1 (phosphoinositide-3-kinase regulatory subunit 1): enables, IEA
- Gskip (GSK3B interacting protein): enables, IBA
- Bccip (BRCA2 and CDKN1A interacting protein): enables, IEA; ISO
- Gmfg (glia maturation factor, gamma): enables, NAS PMID:10731725
- Akap11 (A-kinase anchoring protein 11): enables, IDA PMID:12147701

Further genes annotated to more specific terms (284):
Abi1, Abl1, Acsl1, Acvr2b, Adipoq, Afap1l2, Agap2, Agrn, Ahsg, Ajuba, Akt1, Akt1s1, Alk, Alkal1, Alkal2, Als2, Angpt4, Ankle2, Ankrd42, Ankrd54, Apc, Areg, Atad3a, Atg13, Atg14,
Axin1, Bcl10, Btc, Cab39, Cab39l, Calm1, Calm2, Calm3, Camk2n1, Camk2n2, Camkk2, Casp3, Cav1, Ccdc88a, Ccl5, Ccna1, Ccna2, Ccnb1, Ccnb2, Ccnb3, Ccnc, Ccnd1, Ccnd2, Ccnd3, Ccne1,
Ccne2, Ccnf, Ccng1, Ccnh, Ccni, Ccnjl, Ccnk, Ccnl1, Ccnl2, Ccno, Ccnq, Ccnt1, Ccnt2, Ccny, Cd24, Cd40lg, Cdc37, Cdk5r1, Cdk5r2, Cdkn1a, Cdkn1b, Cdkn1c, Cdkn2a, Cdkn2b, Cdkn2c,
Cdkn2d, Cep43, Cib1, Cit, Cks1b, Cks1l, Cks2, Cks2l1, Cnot12, Cnppd1, Csnk2b, Dab2ip, Daxx, Dazap2, Dbf4, Ddx3x, Dele1, Deptor, Dgkq, Dnajc3, Dus2, Dusp22, Dusp3, Eef1a1, Egf,
Egfr, ENSRNOG00000068484, Epo, Erbb3, Ercc6, Ereg, Etaa1, Fam20a, Fermt2, Gckr, Gcn1, Ghr, Ghrl, Gprc5b, Gprc5c, Gprc5d, Grem1, Grm5, Gstp1, Hbegf, Hexim1, Hexim2, Hmgb1, Hsp90ab1, Hspa5,
Hspb1, Htr2a, Htra2, Hyal2, Ibtk, Igf1, Igf2, Il6st, Inca1, Inka1, Inka2, Insr, Iqgap1, Irgm, Irs1, Irs2, Itprip, Itsn1, Kat2b, Kidins220, Klf4, Lamtor3, Lgals5, Lilrb4, LOC100360522,
LOC120102505, LOC134479283, LOC134486336, Lrp6, Ltf, Ltk, Lyn, Macroh2a1, Malt1, Map2k1, Map2k2, Map3k12, Map3k13, Map3k20, Mapk8ip2, Mapre3, Mbip, Mlst8, Mnat1, Mob1a, Mob1al1, Mob1b, Mob3a, Mob3c, Mt3,
Mtcp1, Nbn, Nck1, Nckap1l, Ncs1, Nek9, Ngf, Nolc1, Npm1, Nrg1, P2rx7, Pak2, Parp16, Parp6, Parp8, Parva, Pbp2, Pde8a, Pik3ca, Pik3ip1, Pik3r2, Pik3r3, Pik3r5, Pik3r6, Pim1,
Pja2, Pkia, Pkib, Pkig, Ppef2, Ppp2r5a, Ppp5c, Prex1, Prkaa1, Prkag1, Prkag2, Prkag3, Prkar1a, Prkar1b, Prkar2a, Prkar2b, Prkcd, Prkch, Prkd1, Prkrip1, Prr5, Prr5l, Ptprb, Ptprc, Qars1,
Rab13, Rab29, Rac2, Rack1, Rad50, Ranbp2, Rasip1, Rgcc, Rgccl1, Rheb, Rhebl1, Rhoh, Rictor, Rplp1, Rplp1l1, Rptor, Rubcn, Sap30bp, Sav1, Sh3bp5, Sh3glb1, Slc27a1, Smcr8, Socs1, Socs3,
Spdya, Spred1, Spred2, Spry1, Spry2, Spry3, Spry4, Stap1, Stk11, Strada, Stradb, Tab1, Taok1, Tcl1a, Tesk1, Tgfb1, Tgfbr2, Tom1l1, Topbp1, Tpx2, Trem2, Trib1, Trib3, Trim27, Ttn,
Vegfa, Vldlr, Washc1, Wdr81, Wdr91, Wnk1, Wnt11, Ywhab, Ywhae

GO term: kinase regulator activity
Modulates the activity of a kinase, an enzyme which catalyzes of the transfer of a phosphate group, usually from ATP, to a substrate molecule.
Identifier: GO:0019207
Parent terms: is a enzyme regulator activity
Child terms with annotated genes: kinase activator activity (151); kinase inhibitor activity (91); protein kinase regulator activity (253); phosphatidylinositol 3-kinase regulator activity (15); 1-phosphatidylinositol-3-kinase regulator activity (5)
